Gene group: Glycosylphosphatidylinositol-n-acetylglucosaminyltransferase complex (GPI-GNT)
Species: Drosophila melanogaster
Database: FlyBase gene groups
Identifier: FBgg0000629
Parent terms: subgroup of Phosphatidylinositol glycan anchor biosynthesis complexes (PIG-CPX)

Members (5):
PIG-A, PIG-C, PIG-H, PIG-P, PIG-Q
